Disease: Abnormal involuntary eye movements
Species: Homo sapiens
Database: DisGeNET, all sources
UMLS: C4022855
Class: Anatomical Abnormality

Score 0.1 to 0.3 (6):
BRAF, GM2A, GRIN2A, HTT, MECP2, PAX6
